Organism: Homo sapiens
Source: miEAA, miRTarBase mature

microRNAs (2):
hsa-miR-19a-3p hsa-miR-19b-3p

microRNA set: NAPB
